Relations of Homo sapiens BCKDK in curated interaction databases, through Pathway Commons

BCKDK interacts with ACSM5 (BioGRID) [PMID 33961781]; ADARB2 (HPRD) [PMID 17000644]; ADCK1 (IntAct/BioGRID) [PMID 32707033]; AIP (IntAct/BioGRID) [PMID 32707033]; AK2 (IntAct/BioGRID) [PMID 32707033]; AK4 (BioGRID) [PMID 33961781]; ALDH18A1 (HPRD) [PMID 17000644]; AMACR (BioGRID) [PMID 33961781]; APP (BioGRID) [PMID 21832049]; ARID5B (HPRD) [PMID 17000644]; ARMC8 (BioGRID) [PMID 33961781]; ATG16L1 (BioGRID) [PMID 30196744]; BASP1 (IntAct/BioGRID) [PMID 32707033]; BCKDHA (IntAct/BioGRID) [PMID 17353931]; BPNT1 (BioGRID) [PMID 33961781]; BRK1 (IntAct) [PMID 32814053]; BSG (BioGRID) [PMID 33961781]; C20orf96 (BioGRID) [PMID 33961781]; CAB39 (IntAct/BioGRID) [PMID 17353931]; CAB39L (IntAct/BioGRID) [PMID 17353931]; CAMK1 (IntAct/BioGRID) [PMID 32707033]; CAMK2D (IntAct/BioGRID) [PMID 32707033]; CBR4 (BioGRID) [PMID 33961781]; CENPV (HPRD) [PMID 17000644]; CEP135 (IntAct) [PMID 35709258].
BCKDK interacts with CETN1 (IntAct/BioGRID) [PMID 28514442, 33961781]; CETN2 (IntAct/BioGRID) [PMID 26186194, 28514442, 32707033, 33961781]; CETN3 (IntAct/BioGRID) [PMID 26186194, 28514442, 32707033, 33961781]; CFTR (IntAct) [PMID 36012204]; CHD2 (HPRD) [PMID 17000644]; CLEC11A (BioGRID) [PMID 33961781]; CPSF6 (BioGRID) [PMID 35271311]; CUL3 (BioGRID) [PMID 35563538]; DNAJB1 (BioGRID) [PMID 33957083, 33961781]; DNM1L (IntAct) [PMID 30914652]; DPM1 (IntAct/BioGRID) [PMID 32707033]; DYNC1I2 (BioGRID) [PMID 28718761]; EIF5A (IntAct/BioGRID) [PMID 32707033]; ENG (IntAct/BioGRID) [PMID 31540324]; EPS8 (IntAct/BioGRID) [PMID 21988832]; ESR1 (IntAct/BioGRID) [PMID 31527615]; ESR2 (BioGRID) [PMID 29509190]; EXD2 (BioGRID) [PMID 32877691]; FAHD1 (BioGRID) [PMID 33961781]; FAM120C (HPRD) [PMID 17000644]; FAM174A (BioGRID) [PMID 33961781]; FAM98B (IntAct/BioGRID) [PMID 17353931]; FBXO7 (BioGRID) [PMID 27503909]; FBXW7 (BioGRID) [PMID 33658012]; FKBP5 (IntAct/BioGRID) [PMID 32707033].
BCKDK interacts with FOXRED2 (BioGRID) [PMID 33961781]; FXR1 (IntAct/BioGRID) [PMID 21653829]; FXR2 (IntAct/BioGRID) [PMID 21653829]; GCAT (BioGRID) [PMID 33961781]; GCNT3 (IntAct/BioGRID) [PMID 28514442, 33961781]; GNAI1 (IntAct/BioGRID) [PMID 32707033]; GNAI2 (IntAct/BioGRID) [PMID 32707033]; GNAI3 (IntAct/BioGRID) [PMID 32707033]; GNAS (IntAct/BioGRID) [PMID 32707033]; GNG12 (IntAct/BioGRID) [PMID 32707033]; HCST (BioGRID) [PMID 33961781]; HNRNPH1 (BioGRID) [PMID 35271311]; HSP90AA1 (IntAct/BioGRID) [PMID 32707033]; HSP90AB1 (IntAct/BioGRID) [PMID 32707033]; HSPD1 (BioGRID) [PMID 33961781]; IGHM (BioGRID) [PMID 33961781]; INO80B (HPRD) [PMID 17000644]; ISLR (IntAct/BioGRID) [PMID 26186194, 28514442, 33961781]; LGALS3BP (IntAct/BioGRID) [PMID 28514442, 33961781]; LRRK2 (IntAct) [PMID 31046837]; LSM8 (BioGRID) [PMID 21988832]; MAP4 (BioGRID) [PMID 35271311]; MAPK6 (IntAct/BioGRID) [PMID 26972000]; METTL21C (IntAct/BioGRID) [PMID 26186194, 28514442, 33961781]; MRM2 (BioGRID) [PMID 33961781].
BCKDK interacts with MRPL12 (IntAct/BioGRID) [PMID 28514442, 33961781]; MRPL52 (BioGRID) [PMID 33961781]; MTG2 (BioGRID) [PMID 33961781]; MTIF2 (BioGRID) [PMID 32877691]; MYL1 (IntAct/BioGRID) [PMID 32707033]; MYL10 (BioGRID) [PMID 33961781]; MYL2 (IntAct/BioGRID) [PMID 32707033]; NDUFA10 (BioGRID) [PMID 26186194]; NDUFA4 (IntAct/BioGRID) [PMID 32707033]; NDUFS7 (BioGRID) [PMID 33961781]; NIPSNAP3A (BioGRID) [PMID 33961781]; NIT1 (IntAct/BioGRID) [PMID 28514442, 33961781]; NR5A2 (BioGRID) [PMID 15604093]; NUDT16 (BioGRID) [PMID 33961781]; OBI1 (BioGRID) [PMID 17353931]; OGT (HPRD) [PMID 17000644]; OXCT2 (BioGRID) [PMID 33961781]; PARP12 (HPRD) [PMID 17000644]; PDCD5 (IntAct/BioGRID) [PMID 32707033]; PDHA1 (BioGRID) [PMID 34079125]; PFDN5 (BioGRID) [PMID 33961781]; PNKP (BioGRID) [PMID 35831314]; PPM1A (IntAct/BioGRID) [PMID 27880917]; PPM1K (BioGRID) [PMID 27499296]; PPP1R10 (HPRD) [PMID 17000644].
BCKDK interacts with PRKN (BioGRID) [PMID 35256949, 35509820]; PTGES3 (IntAct/BioGRID) [PMID 32707033]; QRSL1 (BioGRID) [PMID 33961781]; RAF1 (BioGRID) [PMID 36244648]; RASL10B (BioGRID) [PMID 33961781]; RBAK (HPRD) [PMID 17000644]; RBM39 (BioGRID) [PMID 35271311]; RHOT2 (IntAct/BioGRID) [PMID 32707033]; RREB1 (HPRD) [PMID 17000644]; RSBN1 (HPRD) [PMID 17000644]; RTCA (IntAct/BioGRID) [PMID 17353931]; SDF2L1 (IntAct/BioGRID) [PMID 32707033]; SHC2 (BioGRID) [PMID 33961781]; SLC25A1 (IntAct/BioGRID) [PMID 32707033]; SLC25A10 (BioGRID) [PMID 33961781]; SMPD2 (IntAct/BioGRID) [PMID 32707033]; SNX9 (BioGRID) [PMID 35271311]; SORBS2 (IntAct/BioGRID) [PMID 30021884]; SPTA1 (IntAct/BioGRID) [PMID 32296183]; SPTBN1 (HPRD) [PMID 17000644]; SQSTM1 (BioGRID) [PMID 30581152]; SSBP1 (BioGRID) [PMID 32877691]; SSC4D (BioGRID) [PMID 33961781]; SSR1 (IntAct/BioGRID) [PMID 32707033]; SSR3 (IntAct/BioGRID) [PMID 32707033].
BCKDK interacts with STAT3 (IntAct/BioGRID) [PMID 21988832]; STIP1 (IntAct/BioGRID) [PMID 32707033]; STN1 (BioGRID) [PMID 35831314]; SUMO1 (IntAct/HPRD) [PMID 17000644]; TAFAZZIN (BioGRID) [PMID 33961781]; TECR (IntAct/BioGRID) [PMID 32707033]; TERF2 (BioGRID) [PMID 20811636]; TIMM13 (IntAct/BioGRID) [PMID 32707033]; TIMM8A (IntAct/BioGRID) [PMID 32707033]; TIMM8B (IntAct/BioGRID) [PMID 32707033]; TJP2 (BioGRID) [PMID 35271311]; TLR6 (HPRD) [PMID 17000644]; TMEM33 (IntAct/BioGRID) [PMID 32707033]; TNS2 (BioGRID) [PMID 27432908]; TP53BP1 (IntAct/BioGRID) [PMID 24981860]; TPM3 (IntAct/BioGRID) [PMID 32707033]; TRABD (IntAct/BioGRID) [PMID 32707033]; TRAF4 (BIND/HPRD) [PMID 12023963]; TRIM43 (BioGRID) [PMID 33961781]; TRIM67 (BioGRID) [PMID 36215168]; TRIM72 (BioGRID) [PMID 36337049]; TRMU (BioGRID) [PMID 33961781]; UPK1A (HPRD) [PMID 12475947]; UQCRFS1 (BioGRID) [PMID 33961781]; VCP (BioGRID) [PMID 29540532].
BCKDK interacts with WDR33 (HPRD) [PMID 17000644]; WDTC1 (IntAct/BioGRID) [PMID 26186194, 28514442, 33961781]; YARS2 (BioGRID) [PMID 33961781]; ZBP1 (IntAct/BioGRID) [PMID 30833792]; ZMYND11 (HPRD) [PMID 17000644]; ZNF174 (HPRD) [PMID 17000644]; ZNF317 (HPRD) [PMID 17000644]; ZNF592 (HPRD) [PMID 17000644]; ZNF687 (HPRD) [PMID 17000644]; ZNF768 (HPRD) [PMID 17000644]; ZRANB1 (BioGRID) [PMID 35944360]; ZSCAN12 (HPRD) [PMID 17000644].